sitosterolemia 2
Rattus norvegicus, Rat Genome Database disease ontology annotations

A sitosterolemia that has material basis in homozygous or compound heterozygous mutation in the ABCG5 gene on chromosome 2p21.

Identifier: DOID:0060983
Synonyms: ABCG5-related condition; STSL2
Parent terms: is a sitosterolemia
Evidence codes: ISO sequence orthology

Genes annotated directly (1):
- Abcg5 (ATP binding cassette subfamily G member 5): ISO from OMIM; ISO from ClinVar PMID:25741868
